# prostaglandin F receptor activity

Organism: Danio rerio
Source: Gene Ontology annotations
Aspect: molecular function
Evidence codes: IDA direct assay

Combining with prostaglandin F (PGF (2-alpha)) to initiate a change in cell activity.

Genes annotated directly (2):
- ptgfr (prostaglandin F receptor (FP)): enables, IDA PMID:22617193; IDA PMID:23892039
- ptger1c (prostaglandin E receptor 1c (subtype EP1)): enables, IDA PMID:22617193; IDA PMID:23892039

Identifier: GO:0004958
Synonyms: PGF(2-alpha) receptor activity
Parent terms: is a prostaglandin receptor activity
